# NCI-H1993

Organism: Homo sapiens
Source: Harmonizome dataset GDSC Cell Line Gene Expression Profiles
Set type: cell line
Association: gene-cell line associations by differential expression of gene across cell lines
Measurement: gene expression by microarray

disease: adenocarcinoma; non-small cell lung cancer (lung primary) (Cell Line Ontology, CLO_0008036)

High expression (253):
MEPCE CBLL1 WASL ORC5 DDX6 ING3 PSMC2 PTCD1 EPHB4 OR7E37P GNB2 ATP5MF PUS7 CPSF4 DDX10 FLAD1 POP7 CASP4 ZNF3 COPS6 HYOU1 ZNHIT1 DNAJC2 TACC2 AASDHPPT
RINT1 IPPK INPP5A SPRY4 FIS1 SOCS6 ALKBH4 TRAPPC4 SMURF1 SEM1 TRRAP BUD31 DPAGT1 SMAD2 ACAT1 PDAP1 SLC6A6 NDUFA5 HMBS POLR2J INHA MCM7 LMTK2 TCF25 CUL5
COX15 CKS1B PMEPA1 KCNV1 TES SLC35F2 SMOX OTULINL AGO2 C2CD2L UBAP2L CPS1 SRPK2 ATXN7L1 RXYLT1 FZD10 TBK1 JTB H2AX AVPI1 TSPAN12 TCHH LACTB2 NOC2L MTARC1
ZNF394 ARCN1 TMC7 TAF6 RAB21 SLC6A14 PON3 MAPK9 TUBGCP2 PILRB RBM48 PRR13 TBL1X PSMD13 ZKSCAN1 PMM2 PIP4K2C ACOX1 KRR1 SPTLC1 FURIN KCNK15 NAA10 TUFM ADRM1
ZCWPW1 UBE2Q1 IDE BMP2 CHMP2B MET LY6E PZP GFER ZBTB7B NDUFS6 PTGES WAPL BCAP29 CNNM1 CYC1 VPS11 NACA2 ATAD3A ECHS1 CPS1-IT1 ALDOB CUX1 INTS3 CYP1B1
CNPY2 AP1S1 RAB40C MYH13 GDPD3 GPAA1 MTERF1 HYAL4 RER1 NMB MC5R PEPD ASCC1 LYPD3 CASP9 CTDP1 SLC16A4 LRTOMT GPR37 KCNK13 PLA2G2D DUS4L DNAJA3 PRKDC YTHDF1
PELO ATP2A2 CCN5 WHRN ARL6IP1 NDUFAB1 HBZ CYRIB TSKU CA10 S100G CAV2 BMX CHUK TMED2 ZCCHC2 SIK1 MRPS12 PSCA TUBA4A HPSE2 SPP2 EGLN1 RBM34 MAP7
SRRT CABYR PDE11A NABP1 OR2F1 PACS1 SDHAF3 CASP5 PUF60 TPD52 SH2D3A NOCT NME3 CHRM5 WDR55 RECQL4 PLEC AHSA1 MTFR1 ATP2B1 SHC1 DLD H2BC11 CLTB EXPH5
ACOT11 LEMD3 KIF18A BLVRB E4F1 PTP4A1 KRIT1 ARPC1A TPM3 NADK PHF20 SLC39A1 PMS2P1 GM2A ATP6V1G1 RHOF PCBP2 SHARPIN GPATCH1 DSPP MCM4 HRH2 NDUFA6 FGG GZMH
RCAN3 DVL1 S100A13 UBE2K BAG1 GUCY1A2 CPT2 ERI2 ANXA7 OS9 YTHDF3 ZNF407 AKAP9 RASSF9 PRKAR2A CSRP3 PMS2P3 TRPC7 TMC5 FHOD3 SLC25A10 MRPS34 CCDC6 PRB4 TMEM168
FKBP4 GHITM MAP3K20

Low expression (161):
PARP16 WDR48 SAMSN1 PPOX NXPE3 ING4 ASH2L SHMT1 PLA2G15 HMBOX1 PIGL MIA3 SLC24A1 AGPAT5 ZNF35 ARHGEF2 FBXL12 MOSPD2 SUPT20H PNRC1 DDAH2 RCL1 GDI2 PAXIP1 AKAP11
HMGN4 BTN3A1 ZNF589 CDC16 GLT8D1 ALDH8A1 GALT VAMP1 CNTNAP1 DCTN3 PRKX RANBP6 NOD1 MRPL39 TTBK2 ANAPC10 FNTA KBTBD2 ZNF318 BAIAP2L2 DDHD2 ACBD4 PXMP4 FIG4 UTP14C
DLG1 SH3BGRL OCRL XPO4 TPP2 RAP2A LPIN1 CCNG1 VPS13C HERC1 CLCN6 USP34 ZNF268 ZNF264 HDAC6 RNF5 CEP68 ZNF211 CRBN IL11RA GSDMD TRNAU1AP SMARCA1 GOLGA7 CORT
RNF38 NR2C2 RAB29 TDRD3 CCNC MFAP1 ALAD IFNAR1 ATG13 MBNL2 SCYL2 CCDC121 LZTS3 FAM168A MAP3K7 PSIP1 PAFAH1B1 MYCBP2 TTC31 KCTD20 KCTD15 N4BP2L2 ALK DENND4A KLF6
BACH1 KLHDC3 PRR3 SLC3A1 RPL24 CD53 IL11 FRG1 BBC3 CD83 SENP2 TUG1 SNAPC3 ZNF230 SEC62 CUL7 CLP1 WDR37 ZBTB22 MACF1 ARHGEF7 ZDHHC13 FNBP4 PMS2P2 IRAK4
AMT ZNF304 POLR1D STX8 CDC40 TWF2 ZNF551 RCBTB1 ZC3H13 SNAP29 PELI1 IFI44 TUBGCP4 DRG2 UBOX5 TAF1 SUV39H2 EXOSC8 ALOX5AP TCP11L1 ZC3H11A PTPRA ZNF552 NISCH KATNB1
REV3L TARS2 PCNX1 CBFA2T2 CBFB CSF1 IFNAR2 BAP1 DCUN1D2 LRCH1 RFXANK
